Relations of Homo sapiens LENG1 in curated interaction databases, through Pathway Commons

LENG1 interacts with ABI2 (IntAct/BioGRID) [PMID 32296183]; AIMP1 (BioGRID) [PMID 26472760]; APP (BioGRID) [PMID 21832049]; AR (BIND) [PMID 16137620]; ASB12 (IntAct/BioGRID) [PMID 32296183]; ATF2 (BIND) [PMID 15546613]; BANP (IntAct/BioGRID) [PMID 25416956, 31515488]; BEGAIN (IntAct/BioGRID) [PMID 32296183]; BLVRA (BIND) [PMID 16137620]; C14orf119 (IntAct/BioGRID) [PMID 32296183]; CALCOCO2 (IntAct/BioGRID) [PMID 25416956]; CARD10 (IntAct/BioGRID) [PMID 32296183]; CARD9 (IntAct/BioGRID) [PMID 25416956, 32296183]; CARM1 (BIND) [PMID 16137620]; CBY2 (IntAct/BioGRID) [PMID 25416956]; CCDC102B (IntAct/BioGRID) [PMID 25416956]; CCDC136 (IntAct/BioGRID) [PMID 25416956, 31515488, 32296183]; CCDC57 (IntAct/BioGRID) [PMID 25416956, 32296183]; CCHCR1 (IntAct/BioGRID) [PMID 32296183]; CCR1 (IntAct/BioGRID) [PMID 26186194, 28514442]; CDC6 (BIND) [PMID 16109380]; CDR2 (IntAct/BioGRID) [PMID 25416956, 32296183]; CDR2L (IntAct/BioGRID) [PMID 32296183]; CEP55 (BioGRID) [PMID 34133714]; CEP57L1 (IntAct/BioGRID) [PMID 25416956].
LENG1 interacts with CEP70 (IntAct/BioGRID) [PMID 25416956, 31515488, 32296183]; CFAP141 (BioGRID) [PMID 33961781]; CLDN11 (BIND) [PMID 15924147]; CPSF7 (BioGRID) [PMID 34133714]; CREBBP (BIND) [PMID 15829968]; CTNNB1 (BIND) [PMID 15829968]; CYBRD1 (BioGRID) [PMID 33961781]; DARS1 (BioGRID) [PMID 26472760]; DDIT4L (IntAct/BioGRID) [PMID 32296183]; DES (IntAct/BioGRID) [PMID 32296183]; DISC1 (IntAct/BioGRID) [PMID 32296183]; E2F4 (BIND) [PMID 11799067, 15525513, 15782160]; EP300 (BIND) [PMID 16137620]; ESS2 (IntAct/BioGRID) [PMID 26186194, 28514442, 33961781]; EVI5 (IntAct/BioGRID) [PMID 32296183]; EWSR1 (BioGRID) [PMID 24999758]; EXOSC8 (BioGRID) [PMID 34133714]; EZH1 (BioGRID) [PMID 33961781]; FRA10AC1 (IntAct/BioGRID) [PMID 26186194, 28514442]; FSD2 (IntAct/BioGRID) [PMID 25416956, 32296183]; GAGE2D (BioGRID) [PMID 33961781]; GAGE8 (BioGRID) [PMID 33961781]; GFAP (IntAct/BioGRID) [PMID 32296183]; GOLGA2 (IntAct/BioGRID) [PMID 25416956, 27107012, 32296183]; GOLGA6L9 (IntAct/BioGRID) [PMID 32296183].
LENG1 interacts with H2AC11 (BioGRID) [PMID 33961781]; H2AC13 (BioGRID) [PMID 33961781]; H2AC15 (BioGRID) [PMID 33961781]; H2AC16 (BioGRID) [PMID 33961781]; H2AC17 (BioGRID) [PMID 33961781]; H2AJ (BioGRID) [PMID 33961781]; HMGA1 (BIND) [PMID 15924147]; HOMEZ (BioGRID) [PMID 32296183]; HOOK1 (BioGRID) [PMID 34133714]; HOOK2 (IntAct/BioGRID) [PMID 32296183]; IARS1 (BioGRID) [PMID 26472760]; IKZF3 (IntAct/BioGRID) [PMID 32296183]; ISY1 (IntAct/BioGRID) [PMID 32296183]; JUN (BIND) [PMID 15546613]; KANK2 (IntAct/BioGRID) [PMID 32296183]; KASH5 (IntAct/BioGRID) [PMID 25416956]; KAT5 (BIND) [PMID 15829968]; KIFC3 (IntAct/BioGRID) [PMID 25416956, 32296183]; KLF10 (IntAct/BioGRID) [PMID 21900206]; KRT19 (IntAct/BioGRID) [PMID 32296183]; KRT31 (IntAct/BioGRID) [PMID 25416956, 32296183, 34133714]; KRT35 (IntAct/BioGRID) [PMID 32296183]; KRT40 (IntAct/BioGRID) [PMID 25416956, 32296183]; KRTAP10-8 (IntAct/BioGRID) [PMID 32296183]; LARP4 (BioGRID) [PMID 34133714].
LENG1 interacts with LARS1 (BioGRID) [PMID 26472760]; LDOC1 (IntAct/BioGRID) [PMID 25416956, 31515488, 32296183]; LINC02910 (BioGRID) [PMID 33961781]; LRP2BP (IntAct/BioGRID) [PMID 32296183]; LZTS1 (IntAct/BioGRID) [PMID 32296183]; MAB21L3 (IntAct/BioGRID) [PMID 32296183]; MACROH2A1 (BioGRID) [PMID 33961781]; MAD1L1 (IntAct/BioGRID) [PMID 32296183]; MARS1 (BioGRID) [PMID 26472760]; MBD3 (BIND) [PMID 14633992]; MCM5 (BIND) [PMID 16109380]; MECP2 (BIND) [PMID 14633992]; MED1 (BIND) [PMID 16137620]; MEIS3 (IntAct/BioGRID) [PMID 32296183]; MID2 (IntAct/BioGRID) [PMID 25416956, 31515488, 32296183]; MIPOL1 (IntAct/BioGRID) [PMID 32296183]; MRPL28 (IntAct/BioGRID) [PMID 32296183]; MTUS2 (IntAct/BioGRID) [PMID 25416956, 32296183]; NAB2 (IntAct/BioGRID) [PMID 25416956, 32296183]; NAGK (IntAct/BioGRID) [PMID 21900206]; NCBP2 (IntAct/BioGRID) [PMID 26496610]; NCOA1 (BIND) [PMID 16137620]; NCOA2 (BIND) [PMID 16137620]; NCOA3 (BIND) [PMID 16137620]; NECAB2 (IntAct/BioGRID) [PMID 25416956].
LENG1 interacts with NTAQ1 (IntAct/BioGRID) [PMID 32296183]; NUTF2 (IntAct/BioGRID) [PMID 32296183]; OIP5 (IntAct/BioGRID) [PMID 32296183]; ORC1 (BIND) [PMID 16109380]; ORC2 (BIND) [PMID 15910003, 16109380]; ORC4 (BIND) [PMID 16109380]; OSGEP (IntAct/BioGRID) [PMID 21900206]; PAK5 (IntAct/BioGRID) [PMID 25416956]; PDE4DIP (IntAct/BioGRID) [PMID 25416956]; PLK2 (IntAct/BioGRID) [PMID 26496610]; PNMA1 (IntAct/HPRD) [PMID 16169070]; POLR2A (BIND) [PMID 15899964]; PRKAR1B (IntAct/BioGRID) [PMID 32296183]; PRPH (IntAct/BioGRID) [PMID 32296183]; PSMB1 (IntAct/BioGRID) [PMID 32296183]; PTBP3 (IntAct) [PMID 22575643]; RABEP1 (IntAct/BioGRID) [PMID 32296183]; RARS1 (BioGRID) [PMID 26472760]; RBL2 (BIND) [PMID 15525513]; REL (IntAct/BioGRID) [PMID 30886144, 32296183]; ROPN1 (IntAct/BioGRID) [PMID 25416956, 31515488, 32296183]; RUVBL1 (BIND) [PMID 15829968]; SCYL1 (IntAct/BioGRID) [PMID 32296183]; SERF2 (BioGRID) [PMID 33961781]; SERPINB13 (BIND) [PMID 15829968].
LENG1 interacts with SP1 (BIND) [PMID 15838506]; SPATA2 (IntAct/BioGRID) [PMID 32296183]; SPCS1 (BioGRID) [PMID 33961781]; STX11 (IntAct/BioGRID) [PMID 25416956]; TAF1 (BIND) [PMID 15899964, 15988478]; TBP (BIND) [PMID 16137620]; TBX20 (BioGRID) [PMID 33961781]; TCF4 (IntAct/BioGRID) [PMID 25416956]; TEPSIN (IntAct/BioGRID) [PMID 32296183]; TEX12 (IntAct/BioGRID) [PMID 32296183]; TFIP11 (IntAct/BioGRID) [PMID 25416956, 30886144, 34133714]; TMEM239 (IntAct/BioGRID) [PMID 25416956]; TP53 (BIND/IntAct/BioGRID) [PMID 16009130, 34591612]; TP73 (BIND) [PMID 15893728]; TRAF2 (IntAct/BioGRID) [PMID 30886144, 32296183]; TRIB3 (IntAct/BioGRID) [PMID 32296183]; TRIM23 (IntAct/BioGRID) [PMID 32296183]; TRIM27 (IntAct/BioGRID) [PMID 25416956]; TRIM54 (IntAct/BioGRID) [PMID 25416956, 32296183]; TRIM68 (IntAct/BioGRID) [PMID 26186194, 28514442, 33961781]; TSC1 (IntAct/BioGRID) [PMID 32296183]; UBL5 (IntAct/BioGRID) [PMID 32296183]; UBXN11 (IntAct/BioGRID) [PMID 32296183]; USHBP1 (IntAct/BioGRID) [PMID 25416956]; USO1 (BioGRID) [PMID 34133714].
LENG1 interacts with XRCC5 (BIND) [PMID 15910003]; YEATS4 (IntAct/BioGRID) [PMID 26186194, 28514442, 33961781]; ZMYND12 (IntAct/BioGRID) [PMID 32296183]; ZRANB1 (IntAct/BioGRID) [PMID 32296183, 35944360].